Organism: Homo sapiens
Source: ChEA3 tissue library, endocrine glands
Content: genes co-expressed with the factor in samples of this tissue

Co-expressed genes (300):
TNPO2, SETD1B, ATXN1L, SMG5, SEC16A, ANKRD27, LMTK2, PRRC2B, PI4KA, TAF4, NOP9, PAK2, CAMSAP2, REPIN1, MFHAS1, EIF4G2, FAM168B, ARHGAP35, POM121, SYNJ1, GOLPH3, CEP72, AXIN1, DCAF1, BICD2,
GPR75, USP12, VOPP1, RP11-320L11.2, MEF2D, UBN1, GATA2, MED1, NDOR1, UBQLN4, CEP170B, KHSRP, RFLNB, PGAP6, HCFC1, ARHGAP39, FBXL14, AP2B1, DDX20, TRAPPC10, EFL1, ILRUN, LUZP1, PLXNA1, LARP1B,
PIP5K1C, CDC42BPB, INTS1, EIF4H, PKD1P1, NCS1, EIF3A, PPP4R1, CLUH, NCKAP1, TRIM62, CTDP1, ANKRD61, ARL8A, ZXDA, SOS2, MTMR1, TAF5, SLC71A2, CLPTM1, SART3, NPLOC4, FRAT1, PTBP1, RSPH4A,
SHOC2, GATAD2A, IP6K1, PHRF1, ZNF768, MSL2, SLAIN2, NSUN2, AIDA, GTF3C4, PLAGL2, SLC49A4, XPO6, RXRA, MFAP3, SLK, UPF1, GEMIN4, CDH24, SYMPK, DOHH, RAPGEF1, SPAG1, CUL2, GATAD2B,
CIC, LYPD1, LRRC59, PRRC2A, PIEZO1, NDST1, TOR1B, PALS1, CCNYL1, NIPA1, PDXK, HNRNPK, ZNF696, ATF6, SLC9A6, CH507-236L23.2, CH507-338C24.2, FAM120A, ASIC3, ZNF787, POM121C, PKN1, MMGT1, NPEPPS, TEAD2,
STK24, TRIM25, MAPRE1, SLC38A12, RAVER1, MEIS3P1, AREL1, NFYA, RBM15B, RAB11FIP5, XKR6, CHD8, TRAF3, KPNA4, RBFOX2, POLR1A, CLTC, SOWAHD, KLF11, USP1, U2AF2, YKT6, ZBTB7B, SON, BRD1,
HEATR1, FOXJ2, TMEM184B, RP11-1365D11.1, KDM5C, YTHDF1, RHOQ, ELF4, GLRB, OXSR1, ZC3H3, FLII, ATP11B, TAB2, MICALL1, BCORL1, ANKRD13B, SF3A2, TMEM201, DIDO1, GNA12, PRKRIP1, KMT2B, FBXL19, URB2,
WAC, DHX8, DAPK3, RFK, ZDHHC5, FAM199X, POLDIP3, EIF3B, ZFYVE1, ZNRF2P1, SLC22A23, USP24, PSEN1, AAGAB, MRTFA, MARK4, TBC1D22B, ZNF398, RELB, KLHDC10, RTEL1, BAZ1B, DND1, UBQLN1, TMEM121,
MICAL3, VPS18, TGFBRAP1, SGPP1, POLA1, CTU1, AC005943.2, GMEB2, DIP2B, RELL2, ADAM9, STK35, ARL13B, LSM14B, TCHH, YBX1, ZFP28, AGFG1, TOMM40L, KLHL11, ZDHHC23, RAD18, FZD6, FHIP2A, PIGCP1,
GPD2, RAB22A, SLC25A44, RIPK1, NXPH3, NACC2, CHAF1A, UPRT, TCF20, KIF1C, RAB35, MEMO1P1, PRDM10, PEA15, TIGD6, MKRN2, ZNF730, ZBED4, SPRED2, ZBTB18, ASXL2, LGALS8, NUP153, GLYR1, FOXO3B,
QSOX2, KCTD17, TOP3A, FGD1, PIP4K2C, GBA1, ZNF865, ZNF592, SYNGR3, IPO11, ASB6, GJC2, MYO1C, LRRC66, TEAD4, ZSWIM4, RAD23B, DIAPH1, ZBTB21, KREMEN2, NCOR2, TMEM131, NOL6, PYGO1, VEZF1,
FASTKD5, SACK1G, SH3D19, POLR2B, FANCG, BAZ1A, BCAR1, TICAM1, KIRREL1, UBR7, KTN1, STK38, CAVIN1, MEX3D, ABL1, KRT8P39, SCYL2, PPP3R1, LEMD3, USP7, PABPC1P1, SLC25A1P5, CANT1, TATDN2, TRMT61A

Transcription factor: ZNF142 (zinc finger protein 142)
